Organism: Xenopus laevis
Source: Gene Ontology annotations
Aspect: molecular function
Evidence codes: IEA electronic annotation; ISO sequence orthology; ISS sequence or structural similarity

Genes annotated directly (4):
- fzd4.S (frizzled class receptor 4 S homeolog): enables, ISO PMID:11044615
- lnx2.L (ligand of numb-protein X 2 L homeolog): enables, IEA
- lnx2.S (ligand of numb-protein X 2 S homeolog): enables, IEA
- pten.L (phosphatase and tensin homolog L homeolog): enables, ISS

GO term: PDZ domain binding
Binding to a PDZ domain of a protein, a domain found in diverse signaling proteins.
Identifier: GO:0030165
Synonyms: DHR-domain binding; GLGF-domain binding
Parent terms: is a protein domain specific binding
